PMC9805873-Supp Data.xlsx-dCas9-SALL1-SDS3 SEL1L Pool-Id SALL1
Homo sapiens, Enrichr library Rummagene transcription factors

Study: PMC9805873
Set type: gene sets mined from supplementary tables of open-access papers
Resource: https://rummagene.com/

Genes (55):
- ABTB3 (ankyrin repeat and BTB domain containing 3)
- APLNR (apelin receptor)
- CARMIL3 (capping protein regulator and myosin 1 linker 3)
- CGB1 (chorionic gonadotropin subunit beta 1)
- CGB2 (chorionic gonadotropin subunit beta 2)
- CGB3 (chorionic gonadotropin subunit beta 3)
- CGB5 (chorionic gonadotropin subunit beta 5)
- CGB7 (chorionic gonadotropin subunit beta 7)
- CGB8 (chorionic gonadotropin subunit beta 8)
- GCOM1 (GCOM1, MYZAP-POLR2M combined locus)
- GYS2 (glycogen synthase 2)
- H3C13 (H3 clustered histone 13)
- H3C14 (H3 clustered histone 14)
- H3C15 (H3 clustered histone 15)
- H4C1 (H4 clustered histone 1)
- H4C11 (H4 clustered histone 11)
- H4C12 (H4 clustered histone 12)
- H4C13 (H4 clustered histone 13)
- H4C14 (H4 clustered histone 14)
- H4C15 (H4 clustered histone 15)
- H4C16 (H4 histone 16)
- H4C2 (H4 clustered histone 2)
- H4C3 (H4 clustered histone 3)
- H4C4 (H4 clustered histone 4)
- H4C5 (H4 clustered histone 5)
- H4C6 (H4 clustered histone 6)
- H4C8 (H4 clustered histone 8)
- H4C9 (H4 clustered histone 9)
- HP (haptoglobin)
- HPR (haptoglobin-related protein)
- IGFBP3 (insulin like growth factor binding protein 3)
- JMJD7-PLA2G4B (JMJD7-PLA2G4B readthrough)
- KRT19 (keratin 19)
- LHB (luteinizing hormone subunit beta)
- LMOD3 (leiomodin 3)
- MEST (mesoderm specific transcript)
- MYH6 (myosin heavy chain 6)
- MYZAP (myocardial zonula adherens protein)
- NEU4 (neuraminidase 4)
- PIGZ (phosphatidylinositol glycan anchor biosynthesis class Z (Gwada blood group))
- PLA2G4B (phospholipase A2 group IVB)
- POLR2M (RNA polymerase II subunit M)
- PPAN (peter pan homolog)
- PPAN-P2RY11 (PPAN-P2RY11 readthrough)
- PRODH (proline dehydrogenase 1)
- PRSS23 (serine protease 23)
- PTCD1 (pentatricopeptide repeat domain 1)
- RSPH10B (radial spoke head 10 homolog B)
- RSPH10B2 (radial spoke head 10 homolog B2)
- S100A9 (S100 calcium binding protein A9)
- SEL1L (SEL1L adaptor subunit of SYVN1 ubiquitin ligase)
- STC2 (stanniocalcin 2)
- TACSTD2 (tumor associated calcium signal transducer 2)
- TICAM2 (TIR domain containing adaptor molecule 2)
- XK (X-linked Kx blood group antigen, Kell and VPS13A binding protein)
